# Positive Regulation of Protein Serine/Threonine Kinase Activity (GO:0071902)

Organism: Homo sapiens
Source: Enrichr library GO Biological Process 2026
Set type: genes annotated to a Gene Ontology biological process
Resource: http://www.geneontology.org/

Genes (40):
ETAA1, HMGA2, FLT1, RASGRP1, PDCD10, CEMIP, SIRT1, PDGFB, FGF18, RHOA, MST1R, IRGM, RAPGEF2, CRIPTO, FGF1, FLT3, DIPK2A, EZH2, FGFR1, PDGFRB, MAP2K2, ERBB2, PIK3R6, CCNY, PIK3CG,
IP6K2, TENM1, WNT5A, SYAP1, CIB1, FGF2, NEK10, TPD52L1, PIK3R5, MAP2K1, ELANE, PSMD10, DIRAS1, S100A12, DIRAS2
